Qin/Rac iModulon
Escherichia coli K-12 MG1655, iModulonDB, dataset modulome

Function: Unknown
Category: Prophage
Method: independent component analysis of an RNA expression compendium
Expression variance explained: 0.67%

Member genes:
- ynaE (b1375): Rac prophage; uncharacterized protein YnaE [Transcription]
- ydfK (b1544): Qin prophage; cold shock protein YdfK [Transcription]
- pinQ (b1545): Qin prophage; putative site-specific recombinase [Replication, recombination and repair]
- pyrL (b4246): pyrBI operon leader peptide [Nucleotide transport and metabolism]
- ynaM (b4744): Rac prophage; protein YnaM
- ynfT (b4748): Qin prophage; protein YnfT
